Organism: Homo sapiens
Source: Harmonizome dataset HMDB Metabolites of Enzymes
Set type: metabolite
Association: protein-metabolite associations by manual literature curation
Measurement: association by literature curation

Genes (34):
- DGAT2 (diacylglycerol O-acyltransferase 2)
- CPT1A (carnitine palmitoyltransferase 1A)
- MGLL (monoglyceride lipase)
- CPT2 (carnitine palmitoyltransferase 2)
- PNLIPRP2 (pancreatic lipase related protein 2 (gene/pseudogene))
- P4HB (prolyl 4-hydroxylase subunit beta)
- LIPG (lipase G, endothelial type)
- MOGAT2 (monoacylglycerol O-acyltransferase 2)
- APOB (apolipoprotein B)
- SLC27A1 (solute carrier family 27 member 1)
- PLB1 (phospholipase B1)
- APOA5 (apolipoprotein A5)
- APOC3 (apolipoprotein C3)
- LIPE (lipase E, hormone sensitive type)
- MOGAT1 (monoacylglycerol O-acyltransferase 1)
- CPT1B (carnitine palmitoyltransferase 1B)
- LPL (lipoprotein lipase)
- LIPF (lipase F, gastric type)
- CD36 (CD36 molecule (CD36 blood group))
- CES1 (carboxylesterase 1)
- LIPC (lipase C, hepatic type)
- MTTP (microsomal triglyceride transfer protein)
- DGAT1 (diacylglycerol O-acyltransferase 1)
- APOA4 (apolipoprotein A4)
- PNPLA3 (patatin like domain 3, 1-acylglycerol-3-phosphate O-acyltransferase)
- APOA1 (apolipoprotein A1)
- PNLIP (pancreatic lipase)
- MOGAT3 (monoacylglycerol O-acyltransferase 3)
- APOE (apolipoprotein E)
- PNPLA4 (patatin like domain 4, phospholipase and triacylglycerol lipase)
- PNLIPRP1 (pancreatic lipase related protein 1)
- CEL (carboxyl ester lipase)
- CETP (cholesteryl ester transfer protein)
- LIPA (lipase A, lysosomal acid type)

Gene list: TG(24:0/20:4(5Z,8Z,11Z,14Z)/18:3(9Z,12Z,15Z))
Link: http://www.hmdb.ca/metabolites/HMDB47478
